GO term: purine-nucleoside phosphorylase activity
Species: Aspergillus nidulans FGSC A4
Database: Gene Ontology annotations
Description: Catalysis of the reaction: purine nucleoside + phosphate = purine + alpha-D-ribose 1-phosphate.
Identifier: GO:0004731
Parent terms: is a pentosyltransferase activity
Child terms with annotated genes: S-methyl-5-thioadenosine phosphorylase activity (1)
Aspect: molecular function
Evidence codes: IBA biological aspect of ancestor; IEA electronic annotation

Genes annotated directly (1):
- ANIA_06490 (purine-nucleoside phosphorylase): enables, IBA; IEA

Further genes annotated to more specific terms (1):
AN10230
